WDR70 (Homo sapiens): relations recorded in curated interaction databases

WDR70 interacts with ACTC1 (BioGRID) [PMID 30890647]; AMOTL1 (BioGRID) [PMID 24981860]; APEX1 (BioGRID) [PMID 34079125]; ARHGAP24 (BioGRID) [PMID 36168627]; ARRB2 (IntAct/BioGRID) [PMID 28514442, 33961781]; ATG16L1 (BioGRID) [PMID 30196744]; BPTF (BioGRID) [PMID 35831314]; BRD4 (BioGRID) [PMID 32416067]; CALU (BioGRID) [PMID 35831314]; CBX3 (BioGRID) [PMID 34079125]; CCT2 (BioGRID) [PMID 33961781]; CCT3 (IntAct/BioGRID) [PMID 28514442, 33961781]; CCT5 (BioGRID) [PMID 33961781]; CCT7 (IntAct/BioGRID) [PMID 28514442, 33961781]; CDC37 (IntAct) [PMID 25036637]; CDK7 (IntAct) [PMID 29568061]; CHORDC1 (IntAct/BioGRID) [PMID 26496610]; COPS7B (BioGRID) [PMID 35831314]; DDB1 (BioGRID) [PMID 30791110]; DDX23 (BioGRID) [PMID 34079125]; DYRK1A (BioGRID) [PMID 31024071]; E2F4 (BioGRID) [PMID 35253629]; GTF2E1 (BioGRID) [PMID 35831314]; H2BC10 (BioGRID) [PMID 34079125]; H2BC4 (BioGRID) [PMID 34079125].
WDR70 interacts with H2BC6 (BioGRID) [PMID 34079125]; H2BC7 (BioGRID) [PMID 34079125]; H2BC8 (BioGRID) [PMID 34079125]; H3-3A (BioGRID) [PMID 36089195]; H3-3B (BioGRID) [PMID 36089195]; H3C1 (BioGRID) [PMID 36089195]; H3C10 (BioGRID) [PMID 36089195]; H3C11 (BioGRID) [PMID 36089195]; H3C12 (BioGRID) [PMID 36089195]; H3C2 (BioGRID) [PMID 36089195]; H3C3 (BioGRID) [PMID 36089195]; H3C4 (BioGRID) [PMID 36089195]; H3C6 (BioGRID) [PMID 36089195]; H3C7 (BioGRID) [PMID 36089195]; H3C8 (BioGRID) [PMID 36089195]; HNRNPL (BioGRID) [PMID 28611215]; HP1BP3 (BioGRID) [PMID 35831314]; HUWE1 (BioGRID) [PMID 35831314]; LMNA (IntAct/BioGRID) [PMID 22412018, 29568061, 32344865, 34079125]; MRPS2 (BioGRID) [PMID 24981860]; MRPS24 (BioGRID) [PMID 24981860]; MRPS28 (BioGRID) [PMID 24981860]; MYC (BioGRID) [PMID 29467282]; NAA40 (BioGRID) [PMID 33916271]; NOP56 (BioGRID) [PMID 34079125].
WDR70 interacts with NTRK1 (BioGRID) [PMID 25921289]; NUP50 (BioGRID) [PMID 34079125]; PARP1 (BioGRID) [PMID 35013556]; PDCL3 (BioGRID) [PMID 33961781]; PLCD3 (BioGRID) [PMID 33961781]; PLCD4 (BioGRID) [PMID 33961781]; PML (BioGRID) [PMID 34795231]; POLR1G (BioGRID) [PMID 34079125]; PRKN (BioGRID) [PMID 35256949, 35509820]; PRPF38A (IntAct/BioGRID) [PMID 27173435]; PTPN3 (BioGRID) [PMID 28675297]; RASA2 (BioGRID) [PMID 33961781]; RBPJ (IntAct/BioGRID) [PMID 25609649, 26186194, 28514442, 33961781]; RPS6 (BioGRID) [PMID 34079125]; SIRT1 (BioGRID) [PMID 23382074]; SRPK2 (BioGRID) [PMID 26167880]; SRRM1 (BioGRID) [PMID 35831314]; SUPT5H (BioGRID) [PMID 35831314]; SYT2 (BioGRID) [PMID 33961781]; TCEANC2 (IntAct/BioGRID) [PMID 28514442, 33961781]; TERF2IP (BioGRID) [PMID 34079125]; TIPARP (BioGRID) [PMID 35439318]; TOP3B (BioGRID) [PMID 35748872]; TRIM67 (BioGRID) [PMID 36215168]; TSSC4 (BioGRID) [PMID 22939629].
WDR70 interacts with UBTF (BioGRID) [PMID 22939629]; WDR48 (IntAct/BioGRID) [PMID 19615732]; XPO1 (BioGRID) [PMID 26673895]; XRCC6 (BioGRID) [PMID 30585729]; YAP1 (BioGRID) [PMID 24981860]; ZC3H18 (BioGRID) [PMID 22939629]; ZRANB1 (BioGRID) [PMID 35944360].